microRNA set: CGRP receptor complex (GO:1990406)
Species: Homo sapiens
Database: miEAA, GO Annotations indirect mature

microRNAs (1):
hsa-miR-124-3p
